autophagosome membrane
Arabidopsis thaliana, Gene Ontology annotations

The lipid bilayer surrounding an autophagosome, a double-membrane-bounded vesicle in which endogenous cellular material is sequestered.

Identifier: GO:0000421
Synonyms: autophagic vacuole membrane
Parent terms: is a vacuolar membrane; part of autophagosome
Aspect: cellular component
Evidence codes: IBA biological aspect of ancestor; IDA direct assay; IEA electronic annotation

Genes annotated directly (3):
- ARAC9 (RAC-like 9): located in, IDA PMID:33794369
- AT4G34660 (SH3 domain-containing protein): located in, IEA
- CAT8 (cationic amino acid transporter 8): located in, IDA PMID:20111724

Genes annotated directly: is active in, IBA (4):
ATG12A YKT61 ATYKT62 APG12B

Genes annotated directly: is active in, IBA | located in, IEA (9):
ATG8E, ATG8G, ATG8C, ATG8H, APG8H, ATG8B, APG8A, ATG8F, ATG8D
